WAY-275364
Homo sapiens, Probes & Drugs

Targets (5):
- LMNA (lamin A/C): biochemical pActivity 5.2
- PKM (pyruvate kinase M1/2): biochemical pActivity 4.9
- KDM4E (lysine demethylase 4E): biochemical pActivity 4.45
- RORC (RAR related orphan receptor C): biochemical pActivity 4.62
- ALDH1A1 (aldehyde dehydrogenase 1 family member A1): biochemical pActivity 4.55
